# MP:0001968 abnormal touch/ nociception

Organism: Mus musculus
Source: Enrichr library MGI Mammalian Phenotype 2017
Set type: genes associated with a phenotype

Genes (14):
Prx Dlg2 P2rx3 Gabbr2 Oprl1 Rgs4 Homer1 Tacr1 Pomc Slc12a5 Mecp2 Mc1r Gria2 Oprm1
